# Stevens-Johnson syndrome

Organism: Homo sapiens
Source: DISEASES (Jensen lab), knowledge channel; confidence from 1 to 5

A skin disease that is characterized by ulceration of less than 10 percent of the surface area of the body. The disease is often precipitated by the use of medications, such as antibiotics or antiepileptics, or onset of infection.

Genes annotated directly (1):
- HLA-B (major histocompatibility complex, class I, B): confidence 5, MedlinePlus

Identifier: DOID:0050426
Synonyms: drug-induced Stevens-Johnson syndrome; Lyell's Syndrome; Lyell's Syndromes; Lyell Syndrome; Mycoplasma Induced Stevens Johnson Syndrome; Nonstaphylococcal Scalded Skin Syndrome
Parent terms: is a erythema multiforme; is a syndrome; is a Drug Eruptions; is a stomatitis
